Organism: Homo sapiens
Source: Harmonizome dataset GAD Gene-Disease Associations
Set type: disease
Association: gene-disease associations curated from genetic association studies
Measurement: genetic association by data aggregation from genome-wide association and other genetic association studies

Genes (20):
NPPB, AGTRAP, CLCN6, ATP2B1, LPL, HEXIM1, MTHFR, ACBD4, HEXIM2, CACNB2, CYP17A1, CNNM2, AS3MT, MECOM, PLEKHA7, NT5C2, SH2B3, PLCD3, NPPA, CASZ1

Gene list: systolic blood pressure
PRESSURE of the BLOOD on the ARTERIES and other BLOOD VESSELS. (Experimental Factor Ontology, EFO_0004325)
